Gene set: LINC01126
Species: Homo sapiens
Database: Enrichr library lncHUB lncRNA Co-Expression
Set type: genes whose expression correlates most with the named gene across public RNA-seq samples
Resource: https://amp.pharm.mssm.edu/lnchub/

Genes (100):
PNISR TSPAN32 C11orf21 POLG2 ZNF445 SPDYE6 KMT2A RAB37 NPIPB6 ARID1B BIN2 AGO4 CCDC200 GAB3 LRRC37B DOCK8 SPN DENND4B LY6G5B NPIPB3 DNAH1 TSSK4 SPDYE2B PRAM1 RBM33
HNRNPH1 LINGO3 RNPC3 PAN3 CNTRL NPIPB8 SPDYE21 TEX52 GOLGA8J ZNF660 ADGRE2 NPIPB4 FAM229A SPDYE2 CARD8 PARVG ATG16L2 DENND3 KMT2D NUTM2G NPIPB5 ZNF169 S100PBP GOLGA8M LRRC37A2
RGL4 CARF OGT FAM186B PIKFYVE EBLN2 BTAF1 ATP8B4 ZNF333 ARL17B GOLGA8K LRRC37A SRRM2 PLCB2 COL24A1 LENG8 SPDYE9 MYO15B BTBD18 MPHOSPH9 MDM4 NPIPB2 DDX17 ZNF852 INPP5D
NFE2 SPDYE1 SUGP2 GOLGA8R FLT3 SPDYE5 RSKR ANKAR GOLGA8Q ARL17A ZNF70 DNHD1 GABRR2 MSH5 TTC24 SEC31B TNRC6B DOCK2 TSSK3 TUT4 GOLGA8T RASGRP2 GOLGA8H NKTR NPIPB9
